microRNA set: GO0006020 inositol metabolic process
Species: Homo sapiens
Database: miEAA, miRWalk GO mature

microRNAs (22):
- hsa-miR-199a-3p
- hsa-miR-93-5p
- hsa-miR-331-3p
- hsa-miR-19a-3p
- hsa-miR-122-5p
- hsa-miR-148b-3p
- hsa-miR-183-5p
- hsa-miR-193b-3p
- hsa-miR-128-3p
- hsa-miR-130b-3p
- hsa-miR-155-5p
- hsa-miR-92a-3p
- hsa-miR-802
- hsa-miR-26b-5p
- hsa-miR-212-3p
- hsa-miR-21-5p
- hsa-miR-195-5p
- hsa-miR-199a-5p
- hsa-miR-124-3p
- hsa-miR-425-3p
- hsa-miR-877-3p
- hsa-miR-335-5p
